microRNA set: ubiquitin conjugating enzyme binding
Species: Homo sapiens
Database: miEAA, miRPathDB GO Molecular function mature

microRNAs (7):
hsa-miR-6769b-5p, hsa-miR-6769a-5p, hsa-miR-6890-5p, hsa-miR-1304-5p, hsa-miR-27a-5p, hsa-miR-5197-3p, hsa-miR-6765-5p
